# coenzyme A transmembrane transporter activity

Organism: Canis lupus familiaris
Source: Gene Ontology annotations
Aspect: molecular function
Evidence codes: IBA biological aspect of ancestor; IEA electronic annotation

Enables the transfer of coenzyme A from one side of a membrane to the other. Coenzyme A, 3'-phosphoadenosine-(5')diphospho(4')pantatheine, is an acyl carrier in many acylation and acyl-transfer reactions in which the intermediate is a thiol ester.

Genes annotated directly (2):
- SLC25A17 (solute carrier family 25 member 17): enables, IBA; IEA
- SLC25A42 (solute carrier family 25 member 42): enables, IEA

Identifier: GO:0015228
Parent terms: is a organophosphate ester transmembrane transporter activity; is a nucleobase-containing compound transmembrane transporter activity; is a sulfur compound transmembrane transporter activity
